Organism: Mus musculus
Source: miEAA, miRTarBase mature

microRNAs (12):
- mmu-miR-181a-5p
- mmu-miR-149-5p
- mmu-miR-19b-3p
- mmu-miR-34b-5p
- mmu-miR-9-5p
- mmu-miR-301b-3p
- mmu-miR-24-3p
- mmu-miR-425-5p
- mmu-miR-324-3p
- mmu-miR-136-5p
- mmu-miR-541-5p
- mmu-miR-7b-5p

microRNA set: Ttyh3
